basic amino acid transmembrane transporter activity
Canis lupus familiaris, Gene Ontology annotations

Enables the transfer of basic amino acids from one side of a membrane to the other. Basic amino acids have side chains with a positive charge at pH 7.3.

Identifier: GO:0015174
Synonyms: basic amino acid permease activity
Parent terms: is a amino acid transmembrane transporter activity
Child terms with annotated genes: high-affinity basic amino acid transmembrane transporter activity (1); L-histidine transmembrane transporter activity (4); L-lysine transmembrane transporter activity (6); L-arginine transmembrane transporter activity (11); broad specificity neutral L-amino acid:basic L-amino acid antiporter activity (1)
Aspect: molecular function
Evidence codes: IEA electronic annotation

Genes annotated directly: enables, IEA (5):
SLC25A29, SLC66A1, SLC7A1, SLC7A6, SLC7A7

Further genes annotated to more specific terms (10):
SLC15A4, SLC7A2, SLC38A4, SLC47A1, SLC25A2, SLC38A3, SLC7A9, SLC22A2, SLC38A9, LOC100683471
